Organism: Rattus norvegicus
Source: Reactome, Enrichment Map gene sets
Note: members projected from human orthologs

Genes (11):
Akr1c1 Akr1c2 Akr1d1 Amacr Cyp27a1 Cyp39a1 Cyp46a1 Cyp8b1 Hsd3b7 Slc27a2 Slc27a5

Pathway: Synthesis of bile acids and bile salts via 24-hydroxycholesterol
Identifier: 10184923
